Organism: Mus musculus
Source: miEAA, miRPathDB GO Biological process mature

microRNAs (1):
- mmu-miR-3062-5p

microRNA set: tetrahydrobiopterin metabolic process
